Organism: Homo sapiens
Source: Human Protein Atlas (part 3 of 3)

Genes, continued:
- GRM7: (group enriched, 1188893.0 Intensity)
- APH1B: (cell type enhanced, 70964.9 Intensity)
- PAQR8: (group enriched, 345131.2 Intensity)
- C2orf69: (cell type enhanced, 1273427.2 Intensity)
- MYO16: (cell type enriched, 6032.0 Intensity)
- NECAB3: (cell type enriched, 310351.9 Intensity)
- CLVS2: (cell type enhanced, 10126984.3 Intensity)
- ELFN2: (group enriched, 2792182.4 Intensity)
- DGKB: (group enriched, 3404187.9 Intensity)
- MCF2L2: (group enriched, 653726.5 Intensity)
- GNAO1: (group enriched, 1105391926.9 Intensity)
- MAPK8IP3: (cell type enhanced, 7297848.1 Intensity)
- NPTXR (neuronal pentraxin receptor): (group enriched, 9787839.3 Intensity)
- SLC22A23: (group enriched, 2176610.3 Intensity)
- CABP1: (cell type enhanced, 1510955.6 Intensity)
- PPFIA3: (group enriched, 40033120.1 Intensity)
- EXOC3L1 (exocyst complex component 3 like 1): (group enriched, 8664.8 Intensity)
- NSF: (cell type enhanced, 1080532241.6 Intensity)
- WDR7: (group enriched, 75333811.3 Intensity)
- UNC5D: (cell type enriched, 7816.8 Intensity)
- RGS12: (cell type enhanced, 8585154.7 Intensity)
- PCDHAC2: (group enriched, 3061914.2 Intensity)
- CEP41: (cell type enhanced, 2431840.3 Intensity)
- FBXO42: (cell type enhanced, 145408.4 Intensity)
- ANKRD46: (group enriched, 461348.0 Intensity)
- BRINP1: (cell type enhanced, 2131503.5 Intensity)
- MADD: (group enriched, 40969934.2 Intensity)
- RXFP1: (cell type enriched, 154537.3 Intensity)
- SHISA4: (group enriched, 1579956.6 Intensity)
- CNTNAP2: (group enriched, 49697747.5 Intensity)
- SLC38A2: (cell type enriched, 497845.8 Intensity)
- SVIP: (cell type enhanced, 9023935.4 Intensity)
- TRIM2: (cell type enhanced, 65296412.9 Intensity)
- PLD4: (group enriched, 231589.7 Intensity)
- TSPAN7: (group enriched, 801069.2 Intensity)
- LINGO2: (group enriched, 11831931.5 Intensity)
- FBXO2: (group enriched, 24101727.0 Intensity)
- AMPH: (group enriched, 213923675.4 Intensity)
- PNOC: (cell type enriched, 254329.8 Intensity)
- PABPC1L2A: (group enriched, 1360729.0 Intensity)
- BACE1: (group enriched, 447649.3 Intensity)
- SCRN1: (group enriched, 53329094.4 Intensity)
- LMBRD2: (cell type enhanced, 1232176.3 Intensity)
- KCNK4: (cell type enriched, 120921.6 Intensity)
- GIT1: (cell type enhanced, 27313031.3 Intensity)
- RGS17: (group enriched, 2401899.3 Intensity)
- FAXC: (group enriched, 3909.9 Intensity)
- ADRA2A: (cell type enhanced, 2237262.9 Intensity)
- EPB41L3: (cell type enhanced, 300070807.0 Intensity)
- DGKI: (group enriched, 4080648.6 Intensity)
- SDC3: (cell type enriched, 306267.3 Intensity)
- ADCY10: (cell type enriched, 61604.3 Intensity)
- KIF3B: (cell type enhanced, 18223045.3 Intensity)
- VPS50: (cell type enhanced, 20353158.3 Intensity)
- CYTH1: (group enriched, 1379850.9 Intensity)
- TEX14: (group enriched, 3985775.5 Intensity)
- GRIP1: (cell type enhanced, 1005033.9 Intensity)
- ADGRL1: (group enriched, 13136835.3 Intensity)
- ABI2: (cell type enhanced, 27946166.6 Intensity)
- MINK1: (cell type enhanced, 13554251.2 Intensity)
- SLC60A1: (group enriched, 6930682.7 Intensity)
- SRGAP2: (cell type enhanced, 30034441.1 Intensity)
- RIMS2: (group enriched, 3925238.2 Intensity)
- RALGPS1: (cell type enhanced, 270814.6 Intensity)
- MT3: (group enriched, 5047064.5 Intensity)
- CNR1: (group enriched, 6324018.4 Intensity)
- KCTD4: (group enriched, 211393.8 Intensity)
- NEU4: (cell type enriched, 473721.4 Intensity)
- PITPNC1: (cell type enhanced, 2785758.9 Intensity)
- AGTPBP1: (cell type enhanced, 963147.4 Intensity)
- ATP6V1C1: (cell type enhanced, 78698646.6 Intensity)
- RNF150: (cell type enriched, 60397.8 Intensity)
- TTPAL: (cell type enhanced, 2343316.5 Intensity)
- AMER2: (group enriched, 6439400.3 Intensity)
- MMACHC (metabolism of cobalamin associated C): (cell type enhanced, 938869.0 Intensity)
- SNAP47: (cell type enhanced, 609374.9 Intensity)
- SV2A (synaptic vesicle glycoprotein 2A): (group enriched, 109316683.8 Intensity)
- PCDH1: (cell type enhanced, 16278796.0 Intensity)
- NIPAL3: (cell type enhanced, 16154.1 Intensity)
- BRAF: (cell type enhanced, 3953113.2 Intensity)
- NEFL: (group enriched, 1038112079.8 Intensity)
- ATP6AP1: (cell type enhanced, 68376574.3 Intensity)
- SLC6A7: (cell type enriched, 3724267.1 Intensity)
- SYN3: (cell type enhanced, 16701026.4 Intensity)
- NFASC: (group enriched, 300941564.2 Intensity)
- KCNC4: (cell type enriched, 178803.7 Intensity)
- PREPL: (group enriched, 25030280.1 Intensity)
- CNTN2: (group enriched, 17610680.9 Intensity)
- NIPA1: (group enriched, 395154.6 Intensity)
- GPSM1: (cell type enhanced, 7089102.1 Intensity)
- ZFYVE9: (cell type enhanced, 366133.3 Intensity)
- EPHA4: (group enriched, 6169261.2 Intensity)
- SYN1: (group enriched, 1032384680.9 Intensity)
- PTPRN2: (cell type enhanced, 1764108.1 Intensity)
- GRIA2: (group enriched, 77492855.2 Intensity)
- GGA3: (cell type enhanced, 2897977.2 Intensity)
- PPP4R4: (cell type enhanced, 2286879.8 Intensity)
- TRIM46: (group enriched, 6591175.1 Intensity)
- NUAK1: (group enriched, 1821444.8 Intensity)
- SLC39A10: (group enriched, 3527144.4 Intensity)
- TMOD2: (group enriched, 63549010.0 Intensity)
- CDH18: (cell type enriched, 559163.4 Intensity)
- TNFRSF10B (TNF receptor superfamily member 10b): (cell type enriched, 127061.2 Intensity)
- CDK17: (cell type enhanced, 721899.6 Intensity)
- MAP1B (microtubule associated protein 1B): (group enriched, 612093697.1 Intensity)
- KIF3C: (cell type enhanced, 187682.4 Intensity)
- CACNA2D1: (group enriched, 154075593.3 Intensity)
- PEX2: (group enriched, 96002.8 Intensity)
- CAMK2A: (group enriched, 752562076.4 Intensity)
- HRAS (HRas proto-oncogene, GTPase): (cell type enhanced, 8577953.6 Intensity)
- CNTN3: (group enriched, 1892659.7 Intensity)
- CNTFR: (cell type enhanced, 5941445.3 Intensity)
- INA: (group enriched, 472938759.0 Intensity)
- PCP4L1: (group enriched, 1900678.0 Intensity)
- RUFY3 (RUN and FYVE domain containing 3): (group enriched, 95871957.5 Intensity)
- NCALD: (group enriched, 31690100.5 Intensity)
- PMP2: (group enriched, 9375009.3 Intensity)
- RPH3A: (group enriched, 61833253.1 Intensity)
- F3: (group enriched, 5211767.4 Intensity)
- PTPN13: (cell type enhanced, 24536293.8 Intensity)
- FAM171A2: (group enriched, 11471148.4 Intensity)
- PLXNA4: (group enriched, 29280420.9 Intensity)
- KIRREL3: (group enriched, 179276.9 Intensity)
- RUNDC3B: (group enriched, 2688256.0 Intensity)
- FAM174B: (group enriched, 355185.7 Intensity)
- SHISA6: (cell type enriched, 204169.7 Intensity)
- LMTK1: (group enriched, 1007774.6 Intensity)
- TNR (tenascin R): (group enriched, 543939946.9 Intensity)
- POTEF: (group enriched, 381431437.7 Intensity)
- HK1: (cell type enhanced, 1032120437.2 Intensity)
- NYAP2: (group enriched, 41434.7 Intensity)
- GNAI1: (cell type enhanced, 35581498.7 Intensity)
- GPR68: (group enriched, 2128854.3 Intensity)
- SLC38A1: (cell type enhanced, 1289247.2 Intensity)
- FAM219A: (cell type enhanced, 293705.5 Intensity)
- LRRC57: (cell type enhanced, 13903863.7 Intensity)
- APBB1: (group enriched, 4728963.3 Intensity)
- ENO2: (group enriched, 759736649.3 Intensity)
- RAB27B: (cell type enhanced, 9467602.8 Intensity)
- APBA1: (cell type enhanced, 2898001.5 Intensity)
- ADRB1 (adrenoceptor beta 1): (group enriched, 157742.5 Intensity)
- MTCL3 (MTCL family member 3): (group enriched, 62815009.8 Intensity)
- IGSF1: (group enriched, 601294.6 Intensity)
- PDE1B: (group enriched, 18148983.6 Intensity)
- CNRIP1: (group enriched, 41762444.0 Intensity)
- ASAP1: (cell type enhanced, 16154267.5 Intensity)
- MGRN1: (group enriched, 1047257.5 Intensity)
- LRFN3 (leucine rich repeat and fibronectin type III domain containing 3): (group enriched, 777675.3 Intensity)
- TMEM151A: (group enriched, 322111.3 Intensity)
- LRFN2: (group enriched, 606005.0 Intensity)
- PIANP: (cell type enriched, 894202.7 Intensity)
- TMEM50A: (cell type enriched, 11905.9 Intensity)
- ANKRD34A: (group enriched, 2401778.3 Intensity)
- SYN2: (cell type enhanced, 300246544.1 Intensity)
- FTH1: (cell type enhanced, 210595046.5 Intensity)
- GNB4 (G protein subunit beta 4): (group enriched, 140028.9 Intensity)
- KIFC2: (group enriched, 2259841.1 Intensity)
- ARHGEF9: (cell type enhanced, 2947631.2 Intensity)
- DYNC1I1: (group enriched, 38559100.1 Intensity)
- ARHGAP39: (cell type enhanced, 4421891.8 Intensity)
- CADM1 (cell adhesion molecule 1): (cell type enhanced, 11668389.4 Intensity)
- NRXN1: (group enriched, 29569139.6 Intensity)
- JOSD1: (cell type enhanced, 218945.3 Intensity)
- PIP4K2B: (group enriched, 21407998.3 Intensity)
- PHYHIP: (group enriched, 57544295.3 Intensity)
- LYSMD1: (group enriched, 6307778.0 Intensity)
- GPR143: (group enriched, 5621.9 Intensity)
- XK: (group enriched, 125947.2 Intensity)
- LGI1: (group enriched, 37236525.2 Intensity)
- DNAJA4: (cell type enhanced, 6062854.4 Intensity)
- ARHGAP26: (group enriched, 9877758.6 Intensity)
- SH2D5: (group enriched, 909913.9 Intensity)
- STX1A: (cell type enhanced, 309752660.3 Intensity)
- PCDHGC5: (group enriched, 1118983.5 Intensity)
- CDKN2D: (group enriched, 488539.7 Intensity)
- LRRC24: (group enriched, 16540.7 Intensity)
- LGI4: (cell type enhanced, 2468489.4 Intensity)
- PTPRT: (group enriched, 2003063.8 Intensity)
- GNG2: (cell type enhanced, 14179754.6 Intensity)
- RASGEF1B: (group enriched, 2822.1 Intensity)
- IER5: (group enriched, 4394271.4 Intensity)
- PRMT8: (group enriched, 3260487.2 Intensity)
- CDH22: (group enriched, 86227.5 Intensity)
- PTPRD: (group enriched, 16732015.0 Intensity)
- ZNF717: (cell type enriched, 277452.4 Intensity)
- RIPK2: (group enriched, 1066021.3 Intensity)
- SLC45A1: (group enriched, 261369.5 Intensity)
- ADCYAP1R1: (cell type enriched, 17396.9 Intensity)
- CD99L2 (CD99 molecule like 2): (group enriched, 12124026.4 Intensity)
- P2RY12: (cell type enhanced, 4005007.2 Intensity)
- CNOT4: (cell type enhanced, 1308351.5 Intensity)
- SNCB: (group enriched, 98411097.7 Intensity)
- TPPP: (group enriched, 204660110.0 Intensity)
- ASPNAT: (group enriched, 964283.7 Intensity)
- IL1RAPL1: (group enriched, 408174.0 Intensity)
- CNIH2: (group enriched, 318529.3 Intensity)
- ATP2B2: (group enriched, 133684257.1 Intensity)
- PSD: (group enriched, 11106483.8 Intensity)
- GABRG2: (group enriched, 12727447.9 Intensity)
- CTNND2: (group enriched, 39670728.9 Intensity)
- RAB39A: (group enriched, 142959.7 Intensity)
- SLC7A5: (group enriched, 13048352.7 Intensity)
- PITPNM3: (group enriched, 4802169.0 Intensity)
- TUBB6: (cell type enhanced, 30249032.0 Intensity)
- TLE4: (cell type enhanced, 1456137.0 Intensity)
- WBP1L: (cell type enhanced, 3134.7 Intensity)
- SCN2A (sodium voltage-gated channel alpha subunit 2): (group enriched, 31841619.4 Intensity)
- CIT: (cell type enhanced, 20454031.5 Intensity)
- FZD3: (group enriched, 186766.3 Intensity)
- KCNIP1: (cell type enriched, 233301.0 Intensity)
- DGKH: (cell type enhanced, 801014.9 Intensity)
- NRCAM: (group enriched, 137797537.5 Intensity)
- TMEM121B: (group enriched, 1786138.2 Intensity)
- DKK3: (group enriched, 3244981.8 Intensity)
- PPFIA4: (group enriched, 5487953.8 Intensity)
- PPP1R9A: (cell type enhanced, 6005730.5 Intensity)
- FGF12: (group enriched, 9957378.6 Intensity)
- ANKRD63: (group enriched, 430246.2 Intensity)
- DLGAP2: (group enriched, 24725234.8 Intensity)
- LRFN1: (group enriched, 431487.9 Intensity)
- ATP2B1: (group enriched, 167072879.6 Intensity)
- ELAPOR2: (group enriched, 1327399.5 Intensity)
- MOXD1: (group enriched, 3213070.5 Intensity)
- FAM177A1 (family with sequence similarity 177 member A1): (cell type enhanced, 3810226.0 Intensity)
- RIMBP2: (group enriched, 5677614.5 Intensity)
- IGSF21: (cell type enhanced, 25054897.9 Intensity)
- OTUD7A (OTU deubiquitinase 7A): (cell type enriched, 941082.3 Intensity)
- KCTD2: (group enriched, 1996043.6 Intensity)
- MTSS2: (group enriched, 2656763.5 Intensity)
- CPLX2: (group enriched, 9847660.2 Intensity)
- GNG13: (group enriched, 2485128.3 Intensity)
- FAM171A1: (cell type enhanced, 2139016.4 Intensity)
- PARD6A: (group enriched, 201027.5 Intensity)
- PDE2A: (group enriched, 57377307.1 Intensity)
- ATP6V1E1: (cell type enhanced, 172880321.5 Intensity)
- XKR4: (group enriched, 2617462.1 Intensity)
- PCLO: (group enriched, 81682655.1 Intensity)
- ATL1: (group enriched, 87422047.6 Intensity)
- BAIAP3: (group enriched, 1412776.1 Intensity)
- USP31: (cell type enhanced, 1796902.3 Intensity)
- GRID1: (group enriched, 2960301.4 Intensity)
- GABBR1: (group enriched, 18168313.0 Intensity)
- HECW1 (HECT, C2 and WW domain containing E3 ubiquitin protein ligase 1): (group enriched, 3355768.7 Intensity)
- CKMT1A: (cell type enhanced, 464821279.2 Intensity)
- SCN8A: (group enriched, 1365154.1 Intensity)
- KATNB1: (cell type enhanced, 2797558.7 Intensity)
- PABPC1L2B: (group enriched, 1360729.0 Intensity)
- TRHDE: (group enriched, 1162445.5 Intensity)
- DMXL2: (group enriched, 116370167.4 Intensity)
- DIRAS1: (group enriched, 28758331.1 Intensity)
- FBXL18: (group enriched, 4433120.4 Intensity)
- UNC5C: (group enriched, 13805837.6 Intensity)
- ARHGAP21: (cell type enhanced, 11581851.1 Intensity)
- SARM1: (cell type enhanced, 8076940.7 Intensity)
- SLITRK3: (group enriched, 62763.2 Intensity)
- GAP43: (group enriched, 104231724.0 Intensity)
- GARNL3: (group enriched, 732626.0 Intensity)
- KIF5C: (group enriched, 74421991.8 Intensity)
- INKA2: (group enriched, 2365.2 Intensity)
- RASGRF2: (group enriched, 9841953.1 Intensity)
- IQSEC1: (group enriched, 32852987.4 Intensity)
- SLC1A3: (group enriched, 146792780.6 Intensity)
- SEPTIN4: (group enriched, 21153603.8 Intensity)
- MRPL40: (cell type enhanced, 32021895.7 Intensity)
- CERS1: (group enriched, 2836793.4 Intensity)
- OSBPL6: (cell type enhanced, 7146952.4 Intensity)
- SLC12A2: (cell type enhanced, 24797113.2 Intensity)
- GUCY1B1: (group enriched, 17361095.7 Intensity)
- TLCD3B: (group enriched, 35300.9 Intensity)
- GGT7: (cell type enhanced, 7569990.6 Intensity)
- PRKCG (protein kinase C gamma): (group enriched, 45730724.7 Intensity)
- RAP1GAP: (cell type enhanced, 24027391.6 Intensity)
- POU4F3: (cell type enriched, 511679.1 Intensity)
- CPLX1: (group enriched, 10954570.0 Intensity)
- PRELID3A: (group enriched, 5832.7 Intensity)
- SPATA2L: (group enriched, 760557.4 Intensity)
- EPHA7: (group enriched, 836484.5 Intensity)
- PHLPP1: (cell type enhanced, 358445.9 Intensity)
- SELENOI: (group enriched, 136848.9 Intensity)
- TRIM9: (group enriched, 2199032.3 Intensity)
- GRM5: (group enriched, 12683332.2 Intensity)
- DTX3: (group enriched, 1907126.8 Intensity)
- MARK4: (group enriched, 2716535.7 Intensity)
- DAGLA: (cell type enhanced, 2184808.7 Intensity)
- NF1: (group enriched, 20448304.5 Intensity)
- CACNB4: (group enriched, 2040780.4 Intensity)
- KBTBD11 (kelch repeat and BTB domain containing 11): (cell type enhanced, 79532983.1 Intensity)
- MAP2 (microtubule associated protein 2): (group enriched, 830759757.4 Intensity)
- ATP6V1D: (cell type enhanced, 28866590.2 Intensity)
- ENSG00000288520: (cell type enhanced, 686072.5 Intensity)
- BSN: (group enriched, 213710972.6 Intensity)
- NKD2: (group enriched, 169269.6 Intensity)
- SLC23A2: (cell type enhanced, 225126.8 Intensity)
- PDZD4: (group enriched, 273686.8 Intensity)
- ADAM15: (cell type enhanced, 273590.7 Intensity)
- OPHN1: (cell type enhanced, 1664879.4 Intensity)
- FAM131B: (group enriched, 1177752.0 Intensity)
- GRIN2B (glutamate ionotropic receptor NMDA type subunit 2B): (group enriched, 11112305.5 Intensity)
- ZNF112: (group enriched, 447246.3 Intensity)
- ATAT1: (cell type enhanced, 3900716.5 Intensity)
- FCGR1A: (group enriched, 358124.0 Intensity)
- STMN1: (group enriched, 335755202.6 Intensity)
- KCNK1: (group enriched, 385376.3 Intensity)
- GSK3A: (group enriched, 10766594.8 Intensity)
- SMIM43: (group enriched, 6585.2 Intensity)
- SNAP91: (group enriched, 253465641.2 Intensity)
- SYNJ1: (group enriched, 228031083.3 Intensity)
- RTN1: (group enriched, 74279813.6 Intensity)
- KCNA1: (group enriched, 2486186.7 Intensity)
- GABRD: (cell type enhanced, 760910.7 Intensity)
- EPN1: (cell type enhanced, 11713883.2 Intensity)
- CASKIN1: (group enriched, 40415997.5 Intensity)
- CCK: (group enriched, 194554.2 Intensity)
- HTR1A: (cell type enriched, 91325.4 Intensity)
- B3GAT1: (cell type enhanced, 177132.5 Intensity)
- CNTNAP1: (group enriched, 62372834.8 Intensity)
- STAC2: (group enriched, 788822.6 Intensity)
- FAT3: (group enriched, 1357039.1 Intensity)
- ATP6V1H: (cell type enhanced, 142874391.1 Intensity)
- ARHGAP23: (group enriched, 64190868.3 Intensity)
- FSTL4 (follistatin like 4): (group enriched, 82257.5 Intensity)
- KCNH1: (group enriched, 591200.1 Intensity)
- GRIK2: (cell type enhanced, 13263426.2 Intensity)
- NGB: (group enriched, 16310.3 Intensity)
- FAM162B: (cell type enhanced, 330301.4 Intensity)
- PSD2: (group enriched, 1365372.7 Intensity)
- FSD1: (cell type enhanced, 12614485.9 Intensity)
- NUMBL (NUMB like endocytic adaptor protein): (cell type enhanced, 14353362.1 Intensity)
- SLC5A3: (group enriched, 15199.0 Intensity)
- MAGEE1 (MAGE family member E1): (cell type enhanced, 127785.8 Intensity)
- RELL2 (RELT like 2): (group enriched, 649402.1 Intensity)
- NCAM2: (group enriched, 163899448.8 Intensity)
- SLC17A6: (cell type enriched, 1899570.4 Intensity)
- SGTB: (group enriched, 9087938.8 Intensity)
- DOC2B: (cell type enriched, 45383.0 Intensity)
- KCNJ9: (group enriched, 7286507.8 Intensity)
- SLC25A27: (group enriched, 7948283.0 Intensity)
- JAKMIP2: (group enriched, 719610.8 Intensity)
- ICOSLG: (group enriched, 3817540.5 Intensity)
- MAPK8: (cell type enhanced, 4834079.7 Intensity)
- TUSC2: (cell type enhanced, 2209770.2 Intensity)
- RAD54L (RAD54 like): (group enriched, 21307.9 Intensity)
- STMN3: (group enriched, 6592403.4 Intensity)
- OGFRL1: (cell type enhanced, 1545217.2 Intensity)
- NTNG1: (cell type enhanced, 1647279.1 Intensity)
- OSBP2: (group enriched, 492404.0 Intensity)
- CYP46A1: (group enriched, 7344909.2 Intensity)
- BIN1: (group enriched, 70126134.5 Intensity)
- FXYD7: (group enriched, 11805337.4 Intensity)
- CLSTN3 (calsyntenin 3): (cell type enhanced, 1110029.8 Intensity)
- DPP10: (group enriched, 53162305.4 Intensity)
- AK5: (group enriched, 60077485.0 Intensity)
- RAB40C: (group enriched, 42749.8 Intensity)
- NAPG: (cell type enhanced, 66796631.5 Intensity)
- SLC25A14: (group enriched, 1689382.7 Intensity)
- SLC5A7 (solute carrier family 5 member 7): (cell type enriched, 65367.2 Intensity)
- NEFM (neurofilament medium chain): (group enriched, 618546744.8 Intensity)
- KCNQ2: (group enriched, 358394.3 Intensity)
- LRTM2: (group enriched, 620153.4 Intensity)
- ASIC1: (cell type enriched, 132732.0 Intensity)
- NCOA7: (group enriched, 10136468.1 Intensity)
- ANKMY2: (cell type enhanced, 1102168.7 Intensity)
- SHC2: (cell type enhanced, 19347512.3 Intensity)
- CA14: (group enriched, 2268351.2 Intensity)
- KSR2 (kinase suppressor of ras 2): (cell type enhanced, 2589795.6 Intensity)
- MAP4K3 (mitogen-activated protein kinase kinase kinase kinase 3): (group enriched, 2179382.4 Intensity)
- PCDHGC3: (group enriched, 52432497.5 Intensity)
- SLC6A17: (group enriched, 54788400.4 Intensity)
- MFSD6: (group enriched, 4243725.6 Intensity)
- SMIM13: (group enriched, 1659125.6 Intensity)
- USP32: (cell type enhanced, 885519.4 Intensity)
- HAGHL: (group enriched, 85201.0 Intensity)
- TMEM145: (cell type enriched, 14338.5 Intensity)
- C17orf100 (chromosome 17 open reading frame 100): (group enriched, 203235.7 Intensity)
- PMM1: (group enriched, 8060672.0 Intensity)
- ATP1A2 (ATPase Na+/K+ transporting subunit alpha 2): (cell type enhanced, 257066615.9 Intensity)
- NECAB1: (group enriched, 4609527.5 Intensity)
- KIAA1549L: (group enriched, 4427866.9 Intensity)
- WHAMM: (group enriched, 101749.7 Intensity)
- GRM3: (group enriched, 23213722.8 Intensity)
- SOWAHA: (group enriched, 195483.2 Intensity)
- DUSP8: (group enriched, 45332.0 Intensity)
- MDGA2: (cell type enhanced, 2207209.2 Intensity)
- PRTFDC1: (cell type enhanced, 5951143.5 Intensity)
- TNK2: (cell type enriched, 893923.3 Intensity)
- CAMK4: (group enriched, 10078087.7 Intensity)
- PIP5K1C: (group enriched, 23947018.1 Intensity)
- CDH24: (cell type enhanced, 2371523.0 Intensity)
- IQSEC3: (group enriched, 4029118.2 Intensity)
- TRPM3: (group enriched, 102888.6 Intensity)
- GRAMD1A: (cell type enhanced, 139937.1 Intensity)
- C1orf216: (group enriched, 7606.4 Intensity)
- AP3M2: (group enriched, 14208843.4 Intensity)
- TMCC2: (group enriched, 481382.6 Intensity)
- DIRAS2: (group enriched, 27494148.5 Intensity)
- KCNA4: (cell type enriched, 185224.9 Intensity)
- PTPRA (protein tyrosine phosphatase receptor type A): (cell type enhanced, 14427700.7 Intensity)
- LINGO1 (leucine rich repeat and Ig domain containing 1): (group enriched, 22363319.7 Intensity)
- PCP4: (group enriched, 7970447.2 Intensity)
- ELMOD1: (group enriched, 784719.7 Intensity)
- ANGPTL7: (group enriched, 14050.0 Intensity)
- PLEKHB1: (group enriched, 4960254.5 Intensity)
- ADD1: (cell type enhanced, 152189166.2 Intensity)
- CBLN2: (group enriched, 325023.3 Intensity)
- SEPTIN8: (cell type enhanced, 123722752.3 Intensity)
- ABLIM2: (cell type enhanced, 8677698.0 Intensity)
- PCDH19: (cell type enriched, 3314301.4 Intensity)
- FBXO31: (group enriched, 244332.3 Intensity)
- PNCK: (cell type enhanced, 1401170.3 Intensity)
- REEP2 (receptor accessory protein 2): (group enriched, 10309159.9 Intensity)
- NETO2: (group enriched, 20643.4 Intensity)
- TH: (group enriched, 540462.4 Intensity)
- RAPGEF2: (group enriched, 11695109.9 Intensity)
- SLC8A1: (cell type enhanced, 28503425.4 Intensity)
- TAMALIN: (cell type enhanced, 379125.9 Intensity)
- CHRNB2: (group enriched, 93632.2 Intensity)
- CA10: (group enriched, 1818974.8 Intensity)
- PACS1: (cell type enhanced, 225930435.2 Intensity)
- LY6H: (group enriched, 6622920.9 Intensity)
- APC (APC regulator of Wnt signaling pathway): (cell type enhanced, 142902.9 Intensity)
- KRAS: (cell type enhanced, 38872358.8 Intensity)
- ICAM5 (intercellular adhesion molecule 5): (group enriched, 98436160.3 Intensity)
- HAPLN4: (group enriched, 8340047.5 Intensity)
- RCAN1: (cell type enhanced, 2491551.1 Intensity)
- FEM1B: (group enriched, 170336.8 Intensity)
- PRRT2: (group enriched, 78844495.9 Intensity)
- STXBP5: (group enriched, 34021082.6 Intensity)
- KCTD9: (cell type enhanced, 1089042.2 Intensity)
- BTBD17: (group enriched, 975844.3 Intensity)
- PHLPP2: (group enriched, 257494.2 Intensity)
- VAMP2: (group enriched, 284254919.1 Intensity)
- APLP1: (group enriched, 9899916.0 Intensity)
- GFRA2 (GDNF family receptor alpha 2): (group enriched, 1798299.6 Intensity)
- FRRS1L: (group enriched, 3400711.8 Intensity)
- PRKAR1B: (group enriched, 12771983.6 Intensity)
- HSPH1: (cell type enhanced, 111444386.8 Intensity)
- SNPH: (group enriched, 8820616.7 Intensity)
- SLC6A1: (cell type enhanced, 18413694.0 Intensity)
- SORCS1: (group enriched, 710928.8 Intensity)
- RAB33A: (group enriched, 5394053.9 Intensity)
- PPP2CB (protein phosphatase 2 catalytic subunit beta): (cell type enhanced, 79125313.1 Intensity)
- MAP2K4: (cell type enhanced, 31807318.0 Intensity)
- CARMIL2: (cell type enhanced, 11210443.4 Intensity)
- IL18R1 (interleukin 18 receptor 1): (cell type enhanced, 8086664.5 Intensity)
- GABARAPL2: (cell type enhanced, 19916288.6 Intensity)
- ADRA1B: (cell type enriched, 15106146.5 Intensity)
- SEC14L6: (cell type enriched, 596945.0 Intensity)
- PIP5KL1: (group enriched, 340851.1 Intensity)
- SCN4B: (cell type enriched, 7553.0 Intensity)
- WDR48: (cell type enhanced, 16168533.0 Intensity)
- RGMA: (group enriched, 309199.3 Intensity)
- NLGN2: (group enriched, 4886069.2 Intensity)
- KNDC1 (kinase non-catalytic C-lobe domain containing 1): (group enriched, 3351513.8 Intensity)
- LRRTM1: (group enriched, 2363744.5 Intensity)
- TAGLN3: (group enriched, 165206684.9 Intensity)
- MCTP1: (group enriched, 8767670.9 Intensity)
- CKB: (cell type enhanced, 1221847046.7 Intensity)
- PALM (paralemmin): (cell type enhanced, 62422019.6 Intensity)
- SOWAHB: (group enriched, 54925.8 Intensity)
- MEGF9: (group enriched, 609906.9 Intensity)
- AGAP3: (group enriched, 33807390.2 Intensity)
- CALCOCO1: (cell type enhanced, 4509783.5 Intensity)
- ATP2B4: (cell type enhanced, 140635857.4 Intensity)
- ENSG00000290317: (group enriched, 25802.6 Intensity)
- L1CAM: (group enriched, 115114108.0 Intensity)
- S100B: (cell type enhanced, 21521770.0 Intensity)
- NETO1: (group enriched, 594596.0 Intensity)
- SHANK2: (cell type enhanced, 11705245.1 Intensity)
- RANBP6: (cell type enhanced, 4618961.2 Intensity)
- SCN1B: (cell type enriched, 1073423.4 Intensity)
- KCTD8: (group enriched, 5563106.0 Intensity)
- AP2S1: (cell type enhanced, 120184303.0 Intensity)
- WDR20: (cell type enhanced, 599034.5 Intensity)
- DNM3: (group enriched, 55620795.5 Intensity)

Gene class: Elevated expression in Microglia and Neuropil (cell type (protein))
